# carcinoma cell

Organism: Rattus norvegicus
Source: TISSUES (Jensen lab), knowledge channel; confidence from 1 to 5
Aspect: BrendaTissueOBO

A cell of malignant new growth made up of epithelial cells tending to infiltrate the surrounding tissues and give rise to metastases.

Genes annotated directly (1):
- Bard1 (BRCA1 associated RING domain 1): confidence 4, UniProtKB-RC

Further genes annotated to more specific terms (20):
Cacna1d, Cdh1, Cox8a, Foxm1, Galr1, Gmeb2, Nr3c1-2, Ogg1, P2ry1, Pax4, Ppp2cb, Ptbp1, Rph3al, Slc1a2, Slc7a5, Stk39, Sytl4, Tpsab1, Wfdc18, Zbtb10

Identifier: BTO:0000176
Parent terms: is a epithelioma cell
Child terms with annotated genes: adenocarcinoma cell (20)
